GO term: positive regulation of brown fat cell proliferation
Species: Rattus norvegicus
Database: Gene Ontology annotations
Description: Any process that activates or increases the rate or extent of brown fat cell proliferation.
Identifier: GO:0070349
Synonyms: positive regulation of brown adipocyte proliferation; positive regulation of brown adipose cell proliferation; up regulation of brown fat cell proliferation; up-regulation of brown fat cell proliferation; upregulation of brown fat cell proliferation
Parent terms: is a positive regulation of fat cell proliferation; is a regulation of brown fat cell proliferation
Regulates: positively regulates brown fat cell proliferation
Aspect: biological process
Evidence codes: IGI genetic interaction

Genes annotated directly (1):
- Fgf16 (fibroblast growth factor 16): acts upstream of or within, IGI with Fgfr4 PMID:10766846
